Gene list: Eosinophilia-myalgia syndrome
Species: Homo sapiens
Database: Enrichr library Rare Diseases AutoRIF ARCHS4 Predictions
Set type: genes associated with a disease
Resource: https://amp.pharm.mssm.edu/geneshot/

Genes (200):
A1BG, ABCB11, ABCB4, ABCG8, ACAA1, ACOT12, ACSL1, ACSM5, ADH1A, ADH1C, ADH4, ADH6, ADORA2A, AFM, AGXT, AGXT2, AKR1C4, AMDHD1, ANG, ANGPTL3, APCS, APOA5, APOC1, APOC2, APOC4,
APOC4-APOC2, APOF, ARAP1, ARG1, ARHGAP27, ASGR2, BAAT, BCL3, BHMT2, C1RL, C2, C3P1, C4BPA, C6, C8A, C8B, C9, CD302, CD40, CFB, CFH, CFHR1, CFHR2, CFHR3, CFHR4,
CFHR5, CPB2, CYP2C8, CYP2C9, CYP2D6, CYP2E1, CYP4A11, CYP4A22, CYP4F3, CYP8B1, CYTH1, CYTH4, DHX58, DPYS, EHD1, F11, F12, F13B, F2, F7, F9, FCGRT, FCN2, FETUB, FGA,
FGB, FGL1, FMO3, FTCD, G6PC1, GBP2, GBP7, GJB1, GLYAT, GLYCTK, GNMT, GRN, GYS2, H6PD, HAO1, HAO2, HCK, HCLS1, HGFAC, HLA-A, HLA-DMB, HLA-DPB1, HLA-DQB1, HLA-DRB1, HLA-E,
HP, HPD, HPR, HPX, HRG, HSD17B6, IGFALS, IL10RA, IL6R, INHBC, IRF1, IRF5, IRF9, ITIH1, ITIH4, KNG1, LAPTM5, LGALS9, LILRB1, LILRB2, LPA, LRG1, MAN2B1, MASP2, MAT1A,
MBL2, MGAT1, MTND4P20, MX2, MYO1G, MYO9B, NFKB1, NFKB2, NINJ1, NR1I2, OGFR, ORM1, ORM2, OSCAR, OTC, PAH, PARP10, PGLYRP2, PIK3AP1, PIK3R5, PILRA, PLEKHO1, PLG, PLGLB2, PON1,
PROC, PTPN6, RELB, RNF19B, RP4-608O15.3, RP5-966M1.6, SAA4, SBNO2, SDS, SEC16B, SERPINA1, SERPINA4, SERPINC1, SERPING1, SHFL, SIGLEC1, SLC10A1, SLC15A3, SLC22A1, SLC22A7, SLC25A47, SLC2A2, SLC38A3, SLCO1B1, SQOR,
STAT6, TAP1, TAT, TCIRG1, TDO2, TFEB, THEMIS2, TICAM1, TMEM176A, TNFAIP2, TNFRSF14, TNFRSF1B, TNIP1, TOM1, TRAF1, TYMP, UGT1A4, UGT2B4, UGT2B7, UNC93B1, UROC1, VNN1, VTN, XXBAC-BPG116M5.17, ZC3H12A
